GO term: adenyl deoxyribonucleotide binding
Species: Mus musculus
Database: Gene Ontology annotations
Description: Binding to an adenyl deoxyribonucleotide, any compound consisting of adenosine esterified with (ortho)phosphate or an oligophosphate at any hydroxyl group on the deoxyribose moiety.
Identifier: GO:0032558
Parent terms: is a adenyl nucleotide binding; is a purine deoxyribonucleotide binding
Child terms with annotated genes: dATP binding (4)
Aspect: molecular function
Evidence codes: IDA direct assay

Genes annotated directly (1):
- Trex1 (three prime repair exonuclease 1): enables, IDA PMID:17293595

Further genes annotated to more specific terms (4):
H1f4 Hsp90aa1 Hsp90ab1 St13
